# Post-Hemorrhagic Hydrocephalus

Organism: Homo sapiens
Source: Harmonizome dataset DisGeNET Gene-Disease Associations
Set type: disease
Association: gene-disease associations curated from genetic association studies
Measurement: genetic association by data aggregation from genome-wide association and other genetic association studies

Genes (9):
- IL6 (interleukin 6)
- CSF2 (colony stimulating factor 2)
- CXCL12 (C-X-C motif chemokine ligand 12)
- XCL1 (X-C motif chemokine ligand 1)
- OXSR1 (oxidative stress responsive kinase 1)
- CXCL10 (C-X-C motif chemokine ligand 10)
- LAMC2 (laminin subunit gamma 2)
- OSR1 (odd-skipped related transcription factor 1)
- STK24 (serine/threonine kinase 24)

Link: https://www.disgenet.org/browser/0/1/0/C3897877
